Gene set: axonemal dynein complex assembly (GO:0070286)
Species: Drosophila melanogaster
Database: FlyEnrichr library GO Biological Process 2018
Set type: genes annotated to a Gene Ontology biological process

Genes (18):
- CCDC151 (Coiled-coil domain containing protein 151)
- Ccdc39 (Coiled-coil domain containing protein 39)
- CG10510 (uncharacterized protein)
- CG10839 (uncharacterized protein)
- CG10859 (uncharacterized protein)
- CG10958 (uncharacterized protein)
- CG1571 (uncharacterized protein)
- CG30259 (uncharacterized protein)
- CG9313 (uncharacterized protein)
- Dhc1 (Dynein heavy chain 1)
- Dhc36C (Dynein heavy chain at 36C)
- Dnaaf5 (Dynein axonemal assembly factor 5)
- Dnai2 (dynein, axonemal, intermediate chain 2)
- Dnali1 (Dynein axonemal light intermediate chain 1)
- kl-3 (male fertility factor kl3)
- l(2)41Ab (lethal (2) 41Ab)
- ODA-Dnal1 (Outer dynein arm dynein axonemal light chain 1)
- Zmynd10 (Zinc finger MYND-type containing 10)
